# N-acetylglucosaminylphosphatidylinositol deacetylase activity

Organism: Homo sapiens
Source: Gene Ontology annotations
Aspect: molecular function
Evidence codes: EXP inferred from experiment; IBA biological aspect of ancestor; IEA electronic annotation; ISS sequence or structural similarity; NAS non-traceable author statement; TAS traceable author statement

Catalysis of the reaction: N-acetyl-D-glucosaminylphosphatidylinositol + H2O = D-glucosaminylphosphatidylinositol + acetate. This reaction is the second step of the biosynthesis of glycosylphosphatidylinositol (GPI), used to anchor various eukaryotic proteins to the cell-surface membrane.

Genes annotated directly (1):
- PIGL (phosphatidylinositol glycan anchor biosynthesis class L): enables, NAS PMID:10085243; EXP PMID:14742432; TAS; IEA; 2 more

Identifier: GO:0000225
Parent terms: is a hydrolase activity, acting on carbon-nitrogen (but not peptide) bonds, in linear amides; is a deacetylase activity
